Hyperoxaluria
Homo sapiens, Enrichr library Rare Diseases AutoRIF Gene Lists

Set type: genes associated with a disease
Resource: https://amp.pharm.mssm.edu/geneshot/

Genes (217):
ABCC8 ABCD1 ABO ABR ACE ACE2 ACR ADA ADO AGA AGT AGXT AGXT2 AIP AMT ANG ANXA2 APOE APP APRT ATM ATP6V1B1 BAD BAX BCR
BMP2 BMPR2 BORA C2 C3 C5 CA2 CAD CASP1 CASP3 CAST CBL CBLIF CBS CCL2 CCN2 CD14 CD163 CD44 CFTR CIC CIT CLC CLCN5 CLCNKB
CLU COIL COL4A3 CPD CSK CTNS CX3CR1 CYBB CYP11B1 CYP11B2 DBT DCD DCT DHFR DICER1 DROSHA EBP EGF EGFR EPCAM EPO ESPN F2 FAP FAS
FAU FGF23 FGG FST G6PD GAL GAN GCA GGN GLA GLYCTK GPT GRHPR HAO1 HAO2 HAVCR1 HDAC4 HEXA HIF1A HINT1 HK2 HOGA1 HP HPD HPR
HPRT1 HSD11B2 HSPA5 IL10 IL18 KIT LCT LPO MAK MAL MARCO MCC MED4 MGP MIF MIP MPG MPO MSC MSN MUSK MYC NLRP3 NOX1 NOX4
NQO1 NR3C2 NRK NSF NTS NUCLEOLIN OCRL PAX2 PCNA PEX1 PKD1 PKD2 PKHD1 PNP POLE PON1 PRODH2 PRX PSAT1 PTGS2 PTH PTS PTX3 PYCARD RAC1
RAP1A RELA REN RET RHOA RPE RUNX1 SACS SAT1 SCD SDC1 SLC12A1 SLC13A1 SLC13A2 SLC22A12 SLC26A1 SLC26A10P SLC26A11 SLC26A2 SLC26A3 SLC26A4 SLC26A5 SLC26A6 SLC26A7 SLC26A9
SLC2A6 SLC34A1 SLC3A1 SLC7A13 SLC7A9 SMN1 SOD1 SOS2 SPARC SPINT2 SPP1 SRC SRF SRI SRL STAR STRADA STS TFEB TG TGFB1 TLR1 TLR2 TLR3 TLR4
TLR6 TLR7 TNF TNFRSF10B TNFSF10 TOX TRPM2 TTPA TTR TXNIP UBC UMOD UOX VIM VIP VIT XDH
